Gene list: PMC9691391-7945884.f3.pdf-113-ENSG00000251192 ZNF674
Species: Homo sapiens
Database: Enrichr library Rummagene transcription factors
Study: PMC9691391
Set type: gene sets mined from supplementary tables of open-access papers
Resource: https://rummagene.com/

Genes (50):
STOML2 KPNA3 PI4KB XPNPEP2 PIGS TTLL1 NDRG1 ZUP1 ADSS2 CCNE1 HARBI1 RGS10 HIVEP3 TAF1 TMEM178A ZNF148 GGCX KLKB1 PIKFYVE HPCAL1 ADHFE1 VPS8 PFDN1 HPDL GABARAPL2
RFC1 RAB6A RBM28 STAMBP CHMP2B PPM1D QDPR TAF1L UGGT1 RAB6D NPRL3 HDAC1 RAB6C TECPR2 CABP1 NDUFA1 NMU POLA1 TAPT1 TNFAIP2 MAP7D3 NGLY1 RBM19 IL13RA1 ADAR
